VEGFR1 specific signals
Homo sapiens, Harmonizome dataset PID Pathways

Link: http://public.ndexbio.org/#/network/8b13143b-6196-11e5-8ac5-06603eb7f303
Set type: pathway
Association: protein-pathway associations from curated pathways
Measurement: association by literature curation

Genes (25):
AKT1 CAV1 CBL CD2AP FLT1 HIF1A HSP90AA1 MAPK1 MAPK3 NCK1 NOS3 NRP1 NRP2 PDPK1 PGF PIK3CA PIK3R1 PLCG1 PRKACA PRKCA PTPN11 RASA1 SHC2 VEGFA VEGFB
